Organism: Homo sapiens
Source: ChEA3 tissue library, all tissues
Content: genes co-expressed with the factor in samples of this tissue

Co-expressed genes (300):
UBE2V2P2, CFAP92, CHEK2, SHC1P2, AC005086.2, CTD-2554C21.2, QRSL1, ATP6V1G2, TCF23, SEPTIN12, RP11-744K17.3, GTF2IP7, RPS4XP2, TMEM213, MCF2L2, CFAP69, MTRFR, RP11-568K15.1, TMEM163, HCAR1, RP4-728D4.3, ZNF891, FDPSP5, ZBTB8B, CNTN2,
CTC-543D15.1, ZNF675, FER1L5, ODF2L, RP11-307A17.2, ADGRD2, GLB1L3, AL360294.1, AC005086.1, PAGR1, GKAP1, PRR19, ZNF430, TMEM126B, C2orf92, AP4S1, AC156455.2, NANOG, SAG, TMPRSS12, DNM1P46, ZBTB6, PDE6B, CCDC150, IZUMO2,
C2orf81, GDAP2, INO80C, ZNF525, SEPHS1P6, ZNF793, GSTO2, AL354828.2, CNR2, PRKN, ZNF850, PDE6A, DMAC2L, ZNF826P, PSMG4, ARHGAP28, ZNF814, RPAIN, HAUS1, AFG2A, CTD-2006C1.13, PKD1L2, MOGAT3, ZNF713, ZNF544,
HNRNPA1P40, MLN, CRX, STPG1, ATP1A4, AP006285.1, AP006285.2, MPV17L, CTC-281F24.3, RNFT2, TMEM68, TSLIG1, RP5-1000K24.2, C12orf76, RP11-515E23.1, HTN1, CASP16P, NPFFR1, CEP112, TRMT2B, COX18, TET1, USHBP1, ZNF714, REXO1L1P,
HINFP, KIR3DX1, ZNF681, ACKR2, FAM221A, ZNF121, CHST6, MAB21L3, ZFP42, ALG1L12P, XRCC2, ZBTB8A, ZNF320, ZNF626, MRPL42, ZNF93, CRIPTO3, RPS3AP42, ASB3, LHFPL5, OR7D2, ZC3H11D, CATSPERG, SMIM31, LRRC55,
EIF3E, PAAF1, AC110615.1, TRIML2, ZNF518B, CCDC122, DNMT3A, TRMT10B, EIF4E, FAM228B, ZNF431, TRIM73, ZNF665, ARL17B, VTA1, ZNF385C, KIF6, NEDD4, RMI1, CCNB1IP1, RPS6KA5, TMEM266, EFCAB3, ZNF382, METTL6,
ZNF557, YWHAQP5, RP11-646I6.3, LRRC36, TAF8, RP11-15G8.1, ZNF124, HELLS, ZNF101, RP11-274J7.3, ZNF208, EFCAB11, ZBTB25, ZC3H8, XPNPEP3, HTN3, SPP2, CNOT2, ZNF99, ADAMTSL3, MYCBPAP, INPP5B, KIAA2012, ZNF667, AC016712.1,
OLA1P3, SHISA9, TERF1, UBXN2A, DBT, EFCAB12, ZNF674, TMEM41B, TOR1AIP2, C17orf75, LPAL2, CABP4, ZNF774, PCDHA9, HELB, CCDC144A, ZNF442, NCMAP, MARVELD2, GAL3ST4, FSIP2, DLEU1, ZKSCAN3, GNRHR2, POU2F1,
PTGR2, RP11-480I12.9, CDKL5, SHE, TMPRSS11BNL, CCDC30, CTPS2, LYRM4, KCNAB3, ZNF347, FAM106A, LRRC37A7P, MMS22L, ADCYAP1, ZNF264, ZNF383, LDHAL6CP, PPIP5K2, GATAD1, RP11-10O17.1, ARHGAP42P5, FAM124A, MPLKIP, TAC3, MORN3,
BCAT1, FOXL2NB, CCDC77, PSPN, CTDSPL2, TCAF2, LINC02210, OPRD1, SERF1A, GSG1, ASB18, RP11-153M7.3, RP5-1198O20.5, CRYBB2P1, ZNF321P, RP3-499B10.3, RP5-961K14.2, USP44, IMMP1L, DRC8, ZNF835, P2RX5-TAX1BP3, SPATA6L, CEACAM22P, RP11-283C24.2,
CYP3A43, ZNF8, RGPD5, ACOXL, RP4-635E18.9, FAM174B, PPP5D1P, RP11-478C6.4, ZNF397, ZNF829, PLA2G4B, CYB5R5, ZNF90, AFMID, AC008565.1, RP11-286N22.8, CEP162, GLIPR1L2, RPL7P41, PDE11A, ZNG1A, CTB-159G17.3, PIGBOS1, KLF8, RPLP0P2,
RPS20P22, RP1-217P22.2, MTND4P30, C4orf36, ZNF554, G2E3, TUBGCP4, LCLAT1, RILPL1, CCDC169, MCM8, RPAP2, HNRNPA1P54, GJC1, UGGT2, NR6A1, TCEANC2, RP11-347C12.1, FLVCR1, PLEKHD1, AP003068.18, KCNV1, PNPLA4, CFAP97D1, ABRAXAS1

Transcription factor: ZNF813 (zinc finger protein 813)
